Organism: Xenopus laevis
Source: Alliance of Genome Resources disease annotations
Evidence codes: IEA electronic annotation

Associated genes (2):
- snf8.L (SNF8, ESCRT-II complex subunit L homeolog): implicated via orthology, IEA based on SNF8 (Hsa)
- snf8.S (SNF8, ESCRT-II complex subunit S homeolog): implicated via orthology, IEA based on SNF8 (Hsa)

Disease: developmental and epileptic encephalopathy 115
A developmental and epileptic encephalopathy that is characterized by severe developmental delay and epileptic encephalopathy, massive reduction of white matter, hypo-/aplasia of the corpus callosum, neurodevelopmental arrest, and early death and that has material basis in homozygous or compound heterozygous mutation in the SNF8 gene on chromosome 17q21.
Identifier: DOID:0051087
Synonyms: DEE115
Parent terms: is a autosomal recessive disease; is a developmental and epileptic encephalopathy
